# nitric-oxide synthase activity (GO:0004517)

Organism: Homo sapiens
Source: miEAA, GO Annotations indirect mature

microRNAs (24):
- hsa-miR-4269
- hsa-miR-6768-5p
- hsa-miR-24-3p
- hsa-miR-6088
- hsa-miR-335-5p
- hsa-miR-200c-3p
- hsa-miR-3622a-5p
- hsa-miR-4770
- hsa-miR-6867-5p
- hsa-miR-26a-5p
- hsa-miR-574-5p
- hsa-miR-7855-5p
- hsa-miR-644a
- hsa-miR-4710
- hsa-miR-146a-5p
- hsa-miR-147a
- hsa-miR-335-3p
- hsa-miR-143-3p
- hsa-miR-4708-5p
- hsa-miR-8485
- hsa-miR-6715b-5p
- hsa-miR-155-5p
- hsa-miR-543
- hsa-miR-3911
